Organism: Homo sapiens
Source: Harmonizome dataset CTD Gene-Chemical Interactions
Set type: chemical
Association: gene-chemical associations by manual literature curation
Measurement: association by literature curation

Genes (7):
GSTP1, DRD1, HEXA, LAMP1, CHRM1, HEXB, DRD2

Gene list: Flunarizine
Link: http://ctdbase.org/detail.go?type=chem&acc=D005444
